Organism: Sus scrofa
Source: Gene Ontology annotations
Aspect: molecular function
Evidence codes: IEA electronic annotation

Genes annotated directly (1):
- IGF1R: enables, IEA

GO term: insulin-like growth factor receptor activity
Combining with insulin-like growth factor receptor ligand and transmitting the signal across the plasma membrane to initiate a change in cell activity.
Identifier: GO:0005010
Synonyms: IGF receptor activity; IGF-activated receptor activity; insulin-like growth factor-activated receptor activity
Parent terms: is a transmembrane receptor protein tyrosine kinase activity
